Organism: Caenorhabditis elegans
Source: WormBase anatomy annotations
Further genes annotated only to more specific terms: 3739

Genes expressed here (6):
- gon-14 (HAT C-terminal dimerization domain-containing protein): WBPaper00024213
- ifc-2 (IF rod domain-containing protein;Intermediate Filament, C;Intermediate filament protein ifc-2): WBPaper00054672; WBPaper00059330
- inx-11 (Innexin;Innexin-11): WBPaper00005286
- mkk-4 (MAP kinase kinase mkk-4): WBPaper00005033
- pha-2 (Homeobox protein HEX homolog pha-2): WBPaper00041419
- pha-4 (Defective pharyngeal development protein 4): WBPaper00041419

Structure: corpus
the first, anterior bulb of the pharynx.
Identifier: WBbt:0003733
Parent terms: is a pharyngeal segment
Child terms with annotated genes: metacorpus (3684); procorpus (836)
